# blood vessel development

Organism: Xenopus laevis
Source: Gene Ontology annotations
Aspect: biological process
Evidence codes: IEA electronic annotation; IMP mutant phenotype; ISO sequence orthology; ISS sequence or structural similarity

The process whose specific outcome is the progression of a blood vessel over time, from its formation to the mature structure. The blood vessel is the vasculature carrying blood.

Genes annotated directly (5):
- fzd4.S (frizzled class receptor 4 S homeolog): acts upstream of or within, ISO PMID:11044615
- angpt1.S (angiopoietin 1 S homeolog): acts upstream of or within, IEA
- aplnr.S (apelin receptor S homeolog): acts upstream of or within, ISS
- aplnr.L (apelin receptor L homeolog): acts upstream of or within, IMP PMID:16876154
- angpt1.L (angiopoietin 1 L homeolog): acts upstream of or within, IEA

Further genes annotated to more specific terms (25):
ackr3.L, ackr3.S, c1galt1.L, c1galt1.S, e2f7.L, e2f7.S, e2f8.L, efnb2.L, efnb2.S, fgf9.S, has2.S, hhex.L, jmjd6.L, jmjd6.S, loxl2.L, nrp1.L, nrp2.L, nrp2.S, rdd3.L, srf.L, srf.S, tcf21.L, tfap2b.L, XB5871033.L, XB5871033.S

Identifier: GO:0001568
Parent terms: is a animal gross anatomical part developmental process; part of vasculature development
Child terms with annotated genes: blood vessel morphogenesis (28); artery development (2); glomerulus vasculature development (1)
